colorectal cancer
Caenorhabditis elegans, Alliance of Genome Resources disease annotations

A large intestine cancer that is located in the colon and/or located in the rectum.

Identifier: DOID:9256
Synonyms: colorectal cancers; CRC; malignant colorectal neoplasm; PLA2G2A-RELATED CONDITION; SMAD7-related condition
Parent terms: is a large intestine cancer; is a Colorectal Neoplasms
Child terms with annotated genes: colorectal carcinoma (147); rectum cancer (18); colon cancer (185)
Evidence codes: IEA electronic annotation

Associated genes (229):
- cyp-33C6 (CYtochrome P450 family): implicated via orthology, IEA based on CYP2E1 (Hsa)
- utx-1: implicated via orthology, IEA based on KDM6A (Hsa)
- cyp-33C1: implicated via orthology, IEA based on CYP2E1 (Hsa)
- cyp-33C11: implicated via orthology, IEA based on CYP2E1 (Hsa)
- bub-1: implicated via orthology, IEA based on BUB1 (Hsa)
- aat-3: marker via orthology, IEA based on SLC7A5 (Hsa)
- skn-1: marker via orthology, IEA based on Nfe2l2 (Rno)
- brf-1: implicated via orthology, IEA based on BRF1 (Sce)
- jmjd-2: implicated via orthology, IEA based on KDM4B (Hsa)
- F38H4.4: implicated via orthology, IEA based on PTPN13 (Hsa)
- chkr-2: implicated via orthology, IEA based on CHEK2 (Hsa)
- cyp-33C2 (CYtochrome P450 family): implicated via orthology, IEA based on CYP2E1 (Hsa)
- bmk-1: implicated via orthology, IEA based on CIN8 (Sce)
- cyp-33C4 (CYtochrome P450 family): implicated via orthology, IEA based on CYP2E1 (Hsa)
- cyp-35B1: implicated via orthology, IEA based on CYP2E1 (Hsa)
- cyp-35D1: implicated via orthology, IEA based on CYP2E1 (Hsa)
- rad-51: implicated via orthology, IEA based on RAD51 (Sce)
- osm-9: implicated via orthology, IEA based on TRPV3 (Hsa)
- age-1: implicated via orthology, IEA based on PIK3CA (Hsa), PIK3CD (Hsa) | marker via orthology, IEA based on PIK3CB (Hsa)
- tag-68: implicated via orthology, IEA based on SMAD7 (Hsa)
- mig-15: marker via orthology, IEA based on MAP4K4 (Hsa)
- dog-1 (Helicase ATP-binding domain-containing protein): marker via orthology, IEA based on BRIP1 (Hsa) | implicated via orthology, IEA based on BRIP1 (Hsa)
- gly-5: implicated via orthology, IEA based on GALNT12 (Hsa)
- gap-2: marker via orthology, IEA based on DAB2IP (Hsa)
- lig-4: implicated via orthology, IEA based on LIG4 (Hsa)
- cyp-23A1: implicated via orthology, IEA based on CYP2E1 (Hsa)
- laf-1: marker via orthology, IEA based on DDX3X (Hsa)
- srp-8: marker via orthology, IEA based on SERPINA1 (Hsa)
- atf-7: marker via orthology, IEA based on ATF7 (Hsa)
- tes-1: marker via orthology, IEA based on TES (Hsa)
- cyd-1: marker via orthology, IEA based on CCND2 (Hsa) | implicated via orthology, IEA based on CCND1 (Hsa)
- hrpu-1: marker via orthology, IEA based on HNRNPU (Hsa)
- ercc-1: implicated via orthology, IEA based on ERCC1 (Hsa) | marker via orthology, IEA based on ERCC1 (Hsa)
- dcr-1: implicated via orthology, IEA based on DICER1 (Hsa) | marker via orthology, IEA based on DICER1 (Hsa)
- wrt-6 (Warthog protein 6 N-product): marker via orthology, IEA based on SHH (Hsa)
- hda-3: marker via orthology, IEA based on HDAC1 (Hsa)
- peli-1: implicated via orthology, IEA based on PELI1 (Hsa)
- klp-7: marker via orthology, IEA based on KIF2C (Hsa)
- jnk-1: implicated via orthology, IEA based on MAPK9 (Hsa)
- elt-1: marker via orthology, IEA based on GATA1 (Hsa)
- egl-15: implicated via orthology, IEA based on FGFR3 (Hsa)
- cyp-34A1: implicated via orthology, IEA based on CYP2E1 (Hsa)
- hlh-2: implicated via orthology, IEA based on TCF3 (Hsa) | marker via orthology, IEA based on TCF3 (Hsa)
- cyp-35A4 (CYtochrome P450 family): implicated via orthology, IEA based on CYP2E1 (Hsa)
- cyp-36A1 (putative cytochrome P450 CYP36A1): implicated via orthology, IEA based on CYP2E1 (Hsa)
- daf-1: implicated via orthology, IEA based on TGFBR1 (Hsa)
- lin-12: implicated via orthology, IEA based on N (Dme)
- eef-2: marker via orthology, IEA based on EEF2 (Hsa)
- hrpk-1: marker via orthology, IEA based on HNRNPK (Hsa)
- cyp-33C3: implicated via orthology, IEA based on CYP2E1 (Hsa)
- air-2: implicated via orthology, IEA based on AURKA (Hsa)
- alr-1: implicated via orthology, IEA based on ALX4 (Hsa)
- bir-1: marker via orthology, IEA based on BIRC5 (Hsa)
- snai-1: marker via orthology, IEA based on SNAI1 (Hsa)
- chd-3: implicated via orthology, IEA based on CHD4 (Hsa) | marker via orthology, IEA based on CHD4 (Hsa)
- stim-1: implicated via orthology, IEA based on STIM1 (Hsa)
- cyp-35C1: implicated via orthology, IEA based on CYP2E1 (Hsa)
- dpyd-1: implicated via orthology, IEA based on Dpyd (Rno)
- cyp-35A5: implicated via orthology, IEA based on CYP2E1 (Hsa)
- aat-1: marker via orthology, IEA based on SLC7A5 (Hsa)
- gpx-2: implicated via orthology, IEA based on GPX4 (Hsa)
- sup-17: marker via orthology, IEA based on ADAM10 (Hsa)
- wrt-8: marker via orthology, IEA based on SHH (Hsa)
- exc-14: marker via orthology, IEA based on BIRC3 (Hsa)
- aat-2: marker via orthology, IEA based on SLC7A5 (Hsa)
- wts-1: marker via orthology, IEA based on LATS2 (Hsa)
- rho-1: marker via orthology, IEA based on RHOA (Hsa)
- adm-2: marker via orthology, IEA based on ADAM28 (Hsa)
- gcn-2: implicated via orthology, IEA based on GCN2 (Sce)
- obr-1: marker via orthology, IEA based on OSBP (Hsa)
- ceh-17: implicated via orthology, IEA based on PHOX2B (Hsa)
- cyp-34A9 (CYtochrome P450 family): implicated via orthology, IEA based on CYP2E1 (Hsa)
- zfh-2: marker via orthology, IEA based on ZFHX3 (Hsa)
- plr-1: implicated via orthology, IEA based on RNF43 (Hsa)
- glp-1: implicated via orthology, IEA based on N (Dme)
- brc-1: implicated via orthology, IEA based on BRCA1 (Hsa) | marker via orthology, IEA based on BRCA1 (Hsa)
- nobh-1: implicated via orthology, IEA based on NOB1 (Sce)
- hif-1 (Hypoxia-inducible factor 1;PAS domain-containing protein): marker via orthology, IEA based on HIF1A (Hsa)
- R09H10.3: marker via orthology, IEA based on TTR (Hsa)
- swsn-1: marker via orthology, IEA based on SMARCC1 (Hsa)
- cbp-1: implicated via orthology, IEA based on EP300 (Hsa)
- sli-1: marker via orthology, IEA based on CBL (Hsa)
- chk-2: implicated via orthology, IEA based on CHEK2 (Hsa)
- cyp-33E2: implicated via orthology, IEA based on CYP2E1 (Hsa)
- met-1: implicated via orthology, IEA based on SETD2 (Hsa)
- rac-2: marker via orthology, IEA based on RAC1 (Hsa) | implicated via orthology, IEA based on RAC1 (Hsa)
- let-23: implicated via orthology, IEA based on EGFR (Hsa); IEA based on ERBB4 (Hsa) | marker via orthology, IEA based on EGFR (Hsa)
- cyp-33C8 (CYtochrome P450 family): implicated via orthology, IEA based on CYP2E1 (Hsa)
- cyp-35A3: implicated via orthology, IEA based on CYP2E1 (Hsa)
- gpx-6: implicated via orthology, IEA based on GPX4 (Hsa)
- cyp-34A7: implicated via orthology, IEA based on CYP2E1 (Hsa)
- daf-18: marker via orthology, IEA based on PTEN (Hsa) | implicated via orthology, IEA based on Pten (Dme)
- vbh-1: marker via orthology, IEA based on DDX3X (Hsa)
- wrt-4: marker via orthology, IEA based on SHH (Hsa)
- nfm-1: implicated via orthology, IEA based on NF2 (Hsa)
- sma-6: implicated via orthology, IEA based on TGFBR1 (Hsa)
- prdx-2: marker via orthology, IEA based on PRDX2 (Hsa)
- cyp-34A2: implicated via orthology, IEA based on CYP2E1 (Hsa)
- him-10: marker via orthology, IEA based on NUF2 (Hsa)
- atm-1: marker via orthology, IEA based on ATM (Hsa)
- K02E10.7: implicated via orthology, IEA based on STK33 (Hsa)
- cyp-33B1: implicated via orthology, IEA based on CYP2E1 (Hsa)
- gei-1: implicated via orthology, IEA based on DLC1 (Hsa)
- ocr-2: implicated via orthology, IEA based on TRPV3 (Hsa)
- mlh-1: implicated via orthology, IEA based on MLH1 (Hsa), MLH1 (Sce)
- cyp-34A10: implicated via orthology, IEA based on CYP2E1 (Hsa)
- dach-1: implicated via orthology, IEA based on CYP2E1 (Hsa)
- cyp-44A1: implicated via orthology, IEA based on CYP24A1 (Hsa) | marker via orthology, IEA based on CYP24A1 (Hsa)
- pole-1: implicated via orthology, IEA based on POL2 (Sce), POLE (Hsa); IEA based on POLE (Hsa)
- let-418 (Protein let-418): implicated via orthology, IEA based on CHD4 (Hsa) | marker via orthology, IEA based on CHD4 (Hsa)
- tcab-1: marker via orthology, IEA based on WRAP53 (Hsa) | implicated via orthology, IEA based on WRAP53 (Hsa)
- ztf-16: implicated via orthology, IEA based on IKZF1 (Hsa)
- lfe-2: implicated via orthology, IEA based on ITPKC (Hsa)
- swsn-7: implicated via orthology, IEA based on ARID2 (Hsa)
- hxk-1: marker via orthology, IEA based on Hk1 (Rno)
- cyp-33A1: implicated via orthology, IEA based on CYP2E1 (Hsa)
- gst-10: implicated via orthology, IEA based on GSTM1 (Hsa)
- ocr-1: implicated via orthology, IEA based on TRPV3 (Hsa)
- cyp-35B2: implicated via orthology, IEA based on CYP2E1 (Hsa)
- hda-2: marker via orthology, IEA based on HDAC3 (Hsa)
- cyp-33C12: implicated via orthology, IEA based on CYP2E1 (Hsa)
- aap-1: marker via orthology, IEA based on PIK3R1 (Hsa)
- jmjd-3.2: implicated via orthology, IEA based on KDM6A (Hsa)
- hxk-3 (Phosphotransferase): marker via orthology, IEA based on Hk1 (Rno)
- cyp-33D1: implicated via orthology, IEA based on CYP2E1 (Hsa)
- let-526: marker via orthology, IEA based on ARID1A (Hsa)
- ver-3: implicated via orthology, IEA based on KDR (Hsa)
- ptpn-22: implicated via orthology, IEA based on PTPN12 (Hsa)
- lrp-2: implicated via orthology, IEA based on LRP1B (Hsa)
- msh-2: implicated via orthology, IEA based on MSH2 (Hsa)
- sknr-1: marker via orthology, IEA based on Nfe2l2 (Rno)
- mkk-4: implicated via orthology, IEA based on MAP2K4 (Hsa)
- mdmh-35: implicated via orthology, IEA based on MDM35 (Sce)
- flcn-1: implicated via orthology, IEA based on FLCN (Hsa)
- gst-23: implicated via orthology, IEA based on GSTM1 (Hsa)
- hmp-2: marker via orthology, IEA based on CTNNB1 (Hsa); IEA based on Ctnnb1 (Rno)
- xpd-1: marker via orthology, IEA based on ERCC2 (Hsa)
- ceh-31 (Homeobox protein ceh-31): marker via orthology, IEA based on BARHL2 (Hsa)
- gcs-1: marker via orthology, IEA based on GCLC (Hsa)
- pbrm-1: marker via orthology, IEA based on PBRM1 (Hsa)
- lad-2: marker via orthology, IEA based on L1CAM (Hsa)
- sta-1: implicated via orthology, IEA based on Stat3 (Mmu)
- T24D5.4: marker via orthology, IEA based on LATS2 (Hsa)
- cyp-34A8: implicated via orthology, IEA based on CYP2E1 (Hsa)
- tra-1: marker via orthology, IEA based on GLI1 (Hsa)
- cyp-35A2: implicated via orthology, IEA based on CYP2E1 (Hsa)
- rad-54.B: implicated via orthology, IEA based on RAD54B (Hsa)
- ctnb-1: implicated via orthology, IEA based on CTNNBL1 (Hsa)
- cyp-33C9: implicated via orthology, IEA based on CYP2E1 (Hsa)
- cyp-33C5: implicated via orthology, IEA based on CYP2E1 (Hsa)
- lin-45: implicated via orthology, IEA based on BRAF (Hsa)
- xpb-1: marker via orthology, IEA based on ERCC3 (Hsa)
- ctns-1: implicated via orthology, IEA based on ERS1 (Sce)
- gpx-3: marker via orthology, IEA based on GPX2 (Hsa); IEA based on GPX1 (Hsa) | implicated via orthology, IEA based on GPX1 (Hsa)
- lst-4: implicated via orthology, IEA based on SH3PX1 (Dme)
- rbr-2: marker via orthology, IEA based on KDM5C (Hsa)
- yap-1 (Yes-associated protein homolog 1): marker via orthology, IEA based on YAP1 (Hsa)
- F53H4.6: marker via orthology, IEA based on ERCC6 (Hsa) | implicated via orthology, IEA based on ERCC6 (Hsa)
- rbm-5: implicated via orthology, IEA based on RBM10 (Hsa)
- sma-4: implicated via orthology, IEA based on Med (Dme)
- plc-3: marker via orthology, IEA based on PLCG1 (Hsa)
- T23G11.7: implicated via orthology, IEA based on Uvrag (Dme)
- zmp-5: marker via orthology, IEA based on MMP2 (Hsa)
- let-60: implicated via orthology, IEA based on KRAS (Hsa); IEA based on NRAS (Hsa), RAS1 (Sce), RAS2 (Sce), Ras85D (Dme)
- F55F8.7: implicated via orthology, IEA based on PTPN13 (Hsa)
- mes-2: marker via orthology, IEA based on EZH2 (Hsa) | implicated via orthology, IEA based on EZH2 (Hsa)
- hda-4 (Histone deacetylase 4): marker via orthology, IEA based on HDAC5 (Hsa), HDAC7 (Hsa)
- src-1: implicated via orthology, IEA based on SRC (Hsa), Src64B (Dme)
- sek-6: implicated via orthology, IEA based on MAP2K4 (Hsa)
- hda-1: marker via orthology, IEA based on HDAC1 (Hsa)
- cdh-4: implicated via orthology, IEA based on FAT1 (Hsa)
- arrd-6: marker via orthology, IEA based on Txnip (Rno)
- csb-1: implicated via orthology, IEA based on ERCC6 (Hsa) | marker via orthology, IEA based on ERCC6 (Hsa)
- abl-1: marker via orthology, IEA based on ABL1 (Hsa) | implicated via orthology, IEA based on ABL1 (Hsa)
- pold-1: implicated via orthology, IEA based on POLD1 (Hsa); IEA based on POL3 (Sce)
- Y34B4A.2: implicated via orthology, IEA based on Uvrag (Dme)
- F32H2.6: marker via orthology, IEA based on FASN (Hsa)
- ver-4: implicated via orthology, IEA based on KDR (Hsa)
- cyp-35B3: implicated via orthology, IEA based on CYP2E1 (Hsa)
- adah-1: marker via orthology, IEA based on ADA (Hsa)
- C03H5.4: implicated via orthology, IEA based on PLA2G2A (Hsa)
- ZK697.8: marker via orthology, IEA based on TTR (Hsa)
- cyp-33C7: implicated via orthology, IEA based on CYP2E1 (Hsa)
- ceh-30: marker via orthology, IEA based on BARHL2 (Hsa)
- unc-25: marker via orthology, IEA based on GAD1 (Hsa)
- ndc-80: marker via orthology, IEA based on NDC80 (Hsa)
- wrt-1: marker via orthology, IEA based on SHH (Hsa)
- dep-1: implicated via orthology, IEA based on PTPRJ (Hsa)
- ras-1: implicated via orthology, IEA based on RAS1 (Sce), RAS2 (Sce)
- nmr-2: implicated via orthology, IEA based on GRIN2A (Hsa)
- pha-4: marker via orthology, IEA based on FOXA1 (Hsa)
- unc-40: implicated via orthology, IEA based on DCC (Hsa)
- K03B8.6: marker via orthology, IEA based on MMP9 (Hsa)
- cyp-34A5: implicated via orthology, IEA based on CYP2E1 (Hsa)
- crt-1: marker via orthology, IEA based on CALR (Hsa)
- ceh-2: implicated via orthology, IEA based on EMX2 (Hsa)
- ver-1: implicated via orthology, IEA based on KDR (Hsa)
- gpx-1: implicated via orthology, IEA based on GPX4 (Hsa)
- wrt-7: marker via orthology, IEA based on SHH (Hsa)
- xpo-1: implicated via orthology, IEA based on XPO1 (Hsa)
- cyp-34A6: implicated via orthology, IEA based on CYP2E1 (Hsa)
- tbx-2: marker via orthology, IEA based on TBX3 (Hsa)
- cest-2.1: marker via orthology, IEA based on CES1 (Hsa) | implicated via orthology, IEA based on CES1 (Hsa)
- blmp-1: marker via orthology, IEA based on PRDM1 (Hsa)
- ceh-53: implicated via orthology, IEA based on ALX4 (Hsa)
- cyp-33D3: implicated via orthology, IEA based on CYP2E1 (Hsa)
- iff-1: marker via orthology, IEA based on EIF5A (Hsa)
- rict-1: marker via orthology, IEA based on RICTOR (Hsa)
- cyp-35A1: implicated via orthology, IEA based on CYP2E1 (Hsa)
- hxk-2: marker via orthology, IEA based on Hk1 (Rno)
- src-2: implicated via orthology, IEA based on SRC (Hsa), Src42A (Dme)
- cyp-33E1: implicated via orthology, IEA based on CYP2E1 (Hsa)
- fasn-1: marker via orthology, IEA based on FASN (Hsa)
- ocr-4: implicated via orthology, IEA based on TRPV3 (Hsa)
- mix-1: marker via orthology, IEA based on SMC2 (Hsa)
- pop-1: implicated via orthology, IEA based on TCF7L2 (Hsa)
- akt-1: marker via orthology, IEA based on AKT1 (Hsa); IEA based on AKT2 (Hsa), Akt2 (Rno) | implicated via orthology, IEA based on AKT1 (Hsa)
- apr-1: implicated via orthology, IEA based on APC (Hsa), Apc (Dme), Apc (Mmu), Apc2 (Dme)
- spe-54: implicated via orthology, IEA based on PTPRT (Hsa)
- spop-1: marker via orthology, IEA based on SPOP (Hsa)
- gpx-7 (Glutathione peroxidase): implicated via orthology, IEA based on GPX4 (Hsa)
- ddr-2: marker via orthology, IEA based on DDR1 (Hsa) | implicated via orthology, IEA based on DDR2 (Hsa)
- ctps-1: marker via orthology, IEA based on CTPS2 (Hsa)
- cdc-73: marker via orthology, IEA based on CDC73 (Hsa)
- hsp-1: marker via orthology, IEA based on HSPA8 (Hsa)
- xpf-1: marker via orthology, IEA based on ERCC4 (Hsa)
- akt-2: marker via orthology, IEA based on AKT1 (Hsa); IEA based on AKT2 (Hsa), Akt2 (Rno) | implicated via orthology, IEA based on AKT1 (Hsa)
- bir-2: marker via orthology, IEA based on BIRC5 (Hsa)
- rab-1: implicated via orthology, IEA based on YPT1 (Sce)

Further genes annotated to more specific terms (155):
aak-1 aak-2 abhd-5.1 abhd-5.2 agt-1 arp-1 arx-1 arx-2 arx-4 atl-1 B0205.4 bet-1 C02D5.4 C34E10.10 C53B4.3 cah-3 cah-5 cah-6 calu-1 cbs-1 cbs-2 cdc-14 cec-1 ced-2 ced-3
ced-9 chaf-1 chil-11 chil-13 chil-15 chil-17 chil-18 chil-2 chil-23 chil-24 chil-8 cht-1 cka-1 cka-2 ckb-1 ckb-2 ckb-3 ckb-4 cku-80 clec-150 clec-83 coh-1 ctl-1 ctl-2 ctl-3
cwn-2 cyp-14A1 cyp-14A2 cyp-14A4 cyp-14A5 daf-4 daf-9 efn-2 efn-3 efn-4 egl-2 epg-9 F21G4.1 F46A8.3 F49F1.11 F56A4.3 F56A4.4 F59E12.1 F59F5.3 fecl-1 fubl-1 fubl-2 fubl-3 fubl-4 gpx-4
gpx-5 gsk-3 gst-1 gst-25 gst-41 gst-44 gstk-1 gstk-2 gsto-1 gsto-2 gsto-3 hmg-1.2 hsp-90 hst-3.2 jun-1 kin-20 kpc-1 lec-7 lec-8 let-363 lid-1 mek-1 mnr-1 mpk-1 mre-11
msh-6 nex-2 nhr-25 pat-3 pbs-1 pfas-1 pgp-1 pgp-12 pgp-14 pgp-2 pgp-3 pgp-4 pgp-5 pgp-6 pgp-7 pgp-8 pgp-9 pmk-1 pmk-2 qui-1 R02F2.1 R04A9.7 rgs-10 rgs-9 riok-1
rnst-2 rnt-1 rpm-1 rpms-1 rsks-1 rsp-1 rsp-2 rsp-3 sam-4 scc-1 sek-1 seld-1 set-16 sex-1 sma-2 snfc-5 sup-46 swsn-9 tpst-1 tpst-2 trxr-1 tyms-1 ubq-2 ubr-5 vab-2
Y32F6B.1 Y38H6C.8 Y45G12C.3 ymel-1 zmp-6
